GO term: positive regulation of xenophagy
Species: Macaca mulatta
Database: Gene Ontology annotations
Description: Any process that activates or increases the frequency, rate or extent of xenophagy.
Identifier: GO:1904417
Synonyms: up regulation of xenophagy; up-regulation of xenophagy; upregulation of xenophagy
Parent terms: is a positive regulation of macroautophagy; is a positive regulation of defense response; is a positive regulation of response to external stimulus; is a regulation of xenophagy
Regulates: positively regulates xenophagy
Aspect: biological process
Evidence codes: IEA electronic annotation

Genes annotated directly: involved in, IEA (4):
OPTN TBK1 LRSAM1 RNF31
